# subthalamus development

Organism: Danio rerio
Source: Gene Ontology annotations
Aspect: biological process
Evidence codes: IMP mutant phenotype

The process whose specific outcome is the progression of the subthalamus over time, from its formation to the mature structure. The subthalamus is the anterior part of the diencephalon that lies between the thalamus, hypothalamus, and tegmentum of the mesencephalon, including subthalamic nucleus, zona incerta, the fields of Forel, and the nucleus of ansa lenticularis.

Genes annotated directly (1):
- arxa (aristaless related homeobox a): acts upstream of or within, IMP PMID:22728160

Identifier: GO:0021539
Parent terms: is a animal gross anatomical part developmental process; part of diencephalon development
